Organism: Homo sapiens
Source: Enrichr library Jensen DISEASES
Set type: genes associated with a disease
Resource: http://diseases.jensenlab.org/

Genes (10):
SLC7A1, PTCH1, ARSI, SAT1, KATNAL2, ELOA3BP, DLGAP3, PRRT1, FLNC, PIAS2

Gene set: Tinea capitis
